Gene list: Calcaneovalgus deformity (HP:0001848)
Species: Homo sapiens
Database: Enrichr library Human Phenotype Ontology
Set type: genes associated with a phenotype
Resource: http://www.human-phenotype-ontology.org/

Genes (9):
- COL1A2 (collagen type I alpha 2 chain)
- ECEL1 (endothelin converting enzyme like 1)
- EZH2 (enhancer of zeste 2 polycomb repressive complex 2 subunit)
- HOXD10 (homeobox D10)
- MYH3 (myosin heavy chain 3)
- PHGDH (phosphoglycerate dehydrogenase)
- TNNI2 (troponin I2, fast skeletal type)
- TNNT3 (troponin T3, fast skeletal type)
- TPM2 (tropomyosin 2)
